Organism: Mus musculus
Source: Gene Ontology annotations
Aspect: biological process
Evidence codes: IEA electronic annotation; ISO sequence orthology; ISS sequence or structural similarity

Genes annotated directly (1):
- Upb1 (ureidopropionase, beta): involved in, ISS; IEA; ISO

Further genes annotated to more specific terms (4):
- Cda (cytidine deaminase)
- Upp1 (uridine phosphorylase 1)
- Dpyd (dihydropyrimidine dehydrogenase)
- Upp2 (uridine phosphorylase 2)

GO term: pyrimidine nucleoside catabolic process
The chemical reactions and pathways resulting in the breakdown of one of a family of organic molecules consisting of a pyrimidine base covalently bonded to a sugar ribose (a ribonucleoside) or deoxyribose (a deoxyribonucleoside).
Identifier: GO:0046135
Synonyms: pyrimidine nucleoside breakdown; pyrimidine nucleoside catabolism; pyrimidine nucleoside degradation
Parent terms: is a pyrimidine nucleoside metabolic process; is a nucleoside catabolic process; is a pyrimidine-containing compound catabolic process
Child terms with annotated genes: pyrimidine deoxyribonucleoside catabolic process (2); pyrimidine ribonucleoside catabolic process (2)
